# apoptotic cell clearance

Organism: Sus scrofa
Source: Gene Ontology annotations
Aspect: biological process
Evidence codes: IBA biological aspect of ancestor; IEA electronic annotation; ISS sequence or structural similarity

The recognition and removal of an apoptotic cell by a neighboring cell or by a phagocyte.

Genes annotated directly (6):
- DNASE2 (deoxyribonuclease 2, lysosomal): involved in, IEA; ISS
- TYROBP (transmembrane immune signaling adaptor TYROBP): involved in, ISS; IEA
- TYRO3 (TYRO3 protein tyrosine kinase): involved in, ISS
- HMGB1 (high mobility group box 1): involved in, ISS
- TIMD4 (T cell immunoglobulin and mucin domain containing 4): involved in, IBA; IEA
- ALOX15 (arachidonate 15-lipoxygenase): involved in, IEA; ISS

Genes annotated directly: involved in, IEA (8):
GAS6 ITGAV ITGB3 NR1H3 TGM2 TREM2 ADGRB1 RARA

Further genes annotated to more specific terms (10):
ANXA1 BECN1 FCN2 MEGF10 SCARB1 THBS1 XKR4 XKR6 XKR7 XKR8

Identifier: GO:0043277
Synonyms: apoptotic cell removal; efferocytosis; programmed cell clearance
Parent terms: is a phagocytosis
Child terms with annotated genes: engulfment of apoptotic cell (8); recognition of apoptotic cell (2); neutrophil clearance (3)
